Disease: acute myocardial infarction
Species: Mus musculus
Database: Rat Genome Database disease ontology annotations
Identifier: DOID:9408
Parent terms: is a myocardial infarction
Evidence codes: IEP expression pattern; IMP mutant phenotype; ISO sequence orthology

Genes annotated directly (53):
- Arhgap17 (Rho GTPase activating protein 17): ameliorates, ISO PMID:32068187
- Bax (BCL2-associated X protein): ameliorates, ISO PMID:32068187
- C3 (complement component 3): ISO PMID:26476955
- Cacng4 (calcium channel, voltage-dependent, gamma subunit 4): ISO PMID:27746059
- Casp3 (caspase 3): treatment, ISO PMID:26550220
- Casp7 (caspase 7): treatment, ISO PMID:26550220
- Ccn1 (cellular communication network factor 1): ameliorates, IEP PMID:30371213
- Dram1 (DNA-damage regulated autophagy modulator 1): ISO PMID:30144448 | ameliorates, ISO PMID:30144448
- Dsc2 (desmocollin 2): ameliorates, ISO PMID:32068187
- Fos (Fos proto-oncogene, AP-1 transcription factor subunit): treatment, ISO PMID:23054911
- Fto (FTO alpha-ketoglutarate dependent dioxygenase): ISO PMID:35693610
- Gata5 (GATA binding protein 5): susceptibility, ISO PMID:33684162
- Gp6 (glycoprotein 6 platelet): ameliorates, ISO PMID:20227257 | sexual dimorphism, ISO PMID:20227257
- Gpx3 (glutathione peroxidase 3): ISO PMID:28374671
- Gsk3b (glycogen synthase kinase 3 beta): ameliorates, ISO PMID:32068187 | treatment, ISO PMID:26591365
- H19 (H19, imprinted maternally expressed transcript): ameliorates, ISO PMID:31755219
- Idh2 (isocitrate dehydrogenase 2 (NADP+), mitochondrial): ISO from ClinVar PMID:19228619
- Ifng (interferon gamma): ameliorates, ISO PMID:32068187
- Ifngr2 (interferon gamma receptor 2): susceptibility, ISO PMID:29434065
- Ikbkg (inhibitor of kappaB kinase gamma): ameliorates, ISO PMID:32068187
- Il10 (interleukin 10): ameliorates, ISO PMID:32068187
- Il17a (interleukin 17A): ameliorates, ISO PMID:32068187
- Il1b (interleukin 1 beta): ameliorates, ISO PMID:32068187
- Il1rl1 (interleukin 1 receptor-like 1): ISO PMID:24837094
- Il33 (interleukin 33): ISO PMID:24837094
- Il4 (interleukin 4): ameliorates, ISO PMID:32068187
- Il6 (interleukin 6): ameliorates, ISO PMID:32068187
- Itgam (integrin alpha M): treatment, ISO PMID:21238619
- Kif6 (kinesin family member 6): ISO PMID:20044086
- Malat1 (metastasis associated lung adenocarcinoma transcript 1 (non-coding RNA)): ameliorates, IMP PMID:29990866
- Map1lc3a (microtubule-associated protein 1 light chain 3 alpha): treatment, ISO PMID:30144448
- Mir126a (microRNA 126a): disease progression, ISO PMID:32595526; ISO PMID:36523365
- Mir146 (microRNA 146): ISO PMID:31866771
- Mir155 (microRNA 155): ISO PMID:31866771
- Mir17 (microRNA 17): treatment, ISO PMID:29536180
- Mir21a (microRNA 21a): ISO PMID:31866771; ISO PMID:32595526
- Mir223 (microRNA 223): treatment, ISO PMID:29689569
- Mir320 (microRNA 320): IMP PMID:29990866
- mt-Co2 (cytochrome c oxidase II, mitochondrial): ameliorates, ISO PMID:32068187
- Ndufb5 (NADH:ubiquinone oxidoreductase subunit B5): ameliorates, ISO PMID:35257523
- Pf4 (platelet factor 4): treatment, ISO PMID:29407168
- Plcg1 (phospholipase C, gamma 1): ameliorates, ISO PMID:32068187
- Ppbp (pro-platelet basic protein): treatment, ISO PMID:29407168
- Pten (phosphatase and tensin homolog): ISO PMID:26973267; ISO PMID:32595526 | ameliorates, IEP PMID:29990866
- Rhoa (ras homolog family member A): ameliorates, ISO PMID:32068187
- Rit2 (Ras-like without CAAX 2): ameliorates, ISO PMID:32068187
- Rora (RAR-related orphan receptor alpha): ISO PMID:33174051; ISO PMID:34101510
- Sdhb (succinate dehydrogenase complex, subunit B, iron sulfur (Ip)): ameliorates, ISO PMID:35257523
- Serping1 (serine (or cysteine) peptidase inhibitor, clade G, member 1): ISO PMID:26476955
- Sqstm1 (sequestosome 1): treatment, ISO PMID:30144448
- Tbx1 (T-box 1): treatment, ISO PMID:27422448
- Tnf (tumor necrosis factor): ameliorates, ISO PMID:32068187
- Zeb1 (zinc finger E-box binding homeobox 1): ameliorates, ISO PMID:32068187
